# negative regulation of translational initiation

Organism: Pseudomonas aeruginosa PAO1
Source: Gene Ontology annotations
Aspect: biological process
Evidence codes: IEA electronic annotation

Any process that stops, prevents, or reduces the frequency, rate or extent of translational initiation.

Genes annotated directly (1):
- rsmA (carbon storage regulator): involved in, IEA

Identifier: GO:0045947
Synonyms: down regulation of translational initiation; down-regulation of translational initiation; downregulation of translational initiation
Parent terms: is a regulation of translational initiation; is a negative regulation of translation
Regulates: negatively regulates translational initiation
